Disease: autosomal dominant nonsyndromic deafness 15
Species: Rattus norvegicus
Database: Rat Genome Database disease ontology annotations
Description: An autosomal dominant nonsyndromic deafness that is characterized by postlingual onset with high frequency progressive hearing loss and has material basis in mutation in the POU4F3 gene on chromosome 5q32.
Identifier: DOID:0110546
Synonyms: autosomal dominant deafness 15; autosomal dominant deafness 52; autosomal dominant nonsyndromic deafness 52; AUTOSOMAL DOMINANT NONSYNDROMIC HEARING LOSS 15; DEAFNESS, AUTOSOMAL DOMINANT 42; DFNA15
Parent terms: is a autosomal dominant nonsyndromic deafness
Evidence codes: ISO sequence orthology; ISS sequence or structural similarity

Genes annotated directly (1):
- Pou4f3 (POU class 4 homeobox 3): ISO from OMIM; ISS from MouseDO
